Organism: Homo sapiens
Source: ChEA3 tissue library, ovary
Content: genes co-expressed with the factor in samples of this tissue

Co-expressed genes (300):
YDJC, EIF3G, RCC1, SSBP4, NT5C, LSM4, MRPL4, ECSIT, EIF5A, RUVBL2, ANTKMT, MRPL34, PDF, MRPS34, SRM, ATAD3A, SSNA1, SCAND1, GADD45GIP1, ZNF787, ARL6IP4, PAXX, AURKAIP1, MPV17L2, MRPL12,
SLX9, ZNF74, OR4N4, AC171558.1, TOMM40, GFER, RPS19BP1, MID1IP1, STUB1, RRS1, GRWD1, SF3A2, RP11-573D15.1, PKMYT1, SGTA, NICOL1, RNF126, RP11-566K19.11, TRIR, DGCR6L, EXOSC4, SLC39A3, PUSL1, H2AX, NOC4L,
PHB1, CCDC124, MICOS13, PGP, RECQL4, UBE2SP2, ZNHIT2, DOHH, CCDC85B, TRMT2A, PGLS, NCLN, UBE2S, SENP3, MPDU1, KPTN, G6PC3, MRPS2, ADM5, MACROD1, NUDC, AKT1S1, PPAN, SAPCD2, TCOF1,
TUFM, PTBP1, LRFN4, CDT1, C8orf82, TMEM115, PFN1, TUBB4B, CLPP, CTU1, ENTR1, NOC2L, RP11-69H14.9, TSR3, GMPPA, RABAC1, TK1, TRIM28, YIF1A, IFRD2, SLC52A2, DYNC2I2, DDX56, RRP1, FDX2,
XXBAC-B33L19.10, AP2S1, PI4KA, PREB, RPL18, SAC3D1, MAP2K2, TMEM203, NLE1, SIRT6, PPP1R35, MTFP1, PRMT1, C19orf73, ATP5F1D, NAA10, ADRM1, PIN1, TMUB1, ARHGDIA, PRR35, TP53I13, POLDIP2, RPS2, RPS15,
MAD2L2, WRAP53, SIGMAR1, CRKL, IMPDH2, MRTO4, DNLZ, POLD2, CHCHD10, CDC20, ENDOG, MYDGF, TUSC2, EGFL7, CAMK2N2, MRPL23, OCEL1, OXCT2, AC007969.5, RPP25, MRPL38, ORAI1, GSK3A, ZMYND19, MZT2B,
IRF2BP1, RBM42, WDR18, MRPL41, TRAP1, NOP53, ABHD17A, OVCA2, C1QBP, RAB1B, PPP5C, CHLSN, FLYWCH2, DPP7, CISD3, CCT7, CTD-2021A8.2, YKT6, GALK1, MXD3, CCDC86, BABAM1, UFSP1, POLD1, SLC25A10,
PPIL2, PDAP1, MIF, AGPAT2, CYC1, LAGE3, CHMP1A, NPDC1, NUDT8, RILP, PEMT, HSPBP1, FARSA, BRF2, CTD-2021A8.3, SNAP29, MCM7, PPM1G, EMC8, RP11-80H5.5, PMPCA, TUBA3GP, DAZAP1, MVB12A, HIRA,
CLUH, SPATA2L, RPL8, NFKBIL1, SLC25A39, SNRNP25, PRPF19, B3GAT3, BSG, SHMT2, SNRPB, SLC35B2, KCNN1, MCRIP2, ACOT7, MBD3, SMIM45, NME1, TYMS, CTDNEP1, CDC45, MTX1, AC007325.4, CDC34, S100P,
NDUFB10, TRAIP, HES4, EIF4EBP1, SNRPA, HAGHL, WDR5, SNAPC2, GPX4, PAQR4, PLK1, PRSS57, CPTP, CLTB, HDGFL1, ARFIP2, OR11J2P, DRAP1, PELP1, TMEM160, CNFN, XRCC3, PPIAP29, PGD, NME2,
BBLN, ZNF768, IPO4, PITX1, RALY, POLR3H, ATP6V0C, RPS9, EIF3B, MLF2, VARS1, TMEM89, RPSA2, HNRNPM, MPG, RP11-104G3.2, METRN, FAM131C, HROB, GINS2, MLST8, CKB, HPCAL1, EPOP, PLD6,
PRR7, GPS1, UBALD1, HSD17B10, SACK1G, ELAC2, ITPKA, GNB2, RABL6, CDK4, PRPS1, VPS4A, ADAT3, TEDC2, SNF8, TBPL2, ADAM15, THOP1, INAFM1, TMEM52, CDC42EP2, PSMC3, ZNF524, PAFAH1B3, TFF1

Transcription factor: THAP7 (THAP domain containing 7)
